# kni (knirps)

Organism: Drosophila melanogaster
Source: TFLink, small-scale evidence

Targets (5):
- Ubx (Ultrabithorax): DNase I footprinting,inferred by curator [ORegAnno,REDfly]; PMID 20965965, 1687458, 26578589
- Kr (Kruppel): DNase I footprinting,inferred by curator [ORegAnno,REDfly]; PMID 20965965, 26578589, 1348871
- eve (even skipped): DNase I footprinting,electrophoretic mobility shift assay,inferred by curator [ORegAnno,REDfly]; PMID 20965965, 8626035, 26578589, 21865322
- hry (hairy): DNase I footprinting,inferred by curator [ORegAnno,REDfly]; PMID 8186146, 26578589, 9250684, 20965965, 7607084
- phtm (phantom): electrophoretic mobility shift assay [REDfly]; PMID 20965965, 24945799
